Organism: Mus musculus
Source: singleCellBase
Tissue: Blood

Markers, PMID 29921301 (3):
- Il2rb (interleukin 2 receptor, beta chain)
- Nkg7 (natural killer cell group 7 sequence)
- Thy1 (thymus cell antigen 1, theta)

Markers, PMID 30283141 (4):
- Kirb1a
- Ncr1 (natural cytotoxicity triggering receptor 1)
- Kirb1c
- Kirb1b

Markers, PMID 30283141 (4):
Kirb1a, Ncr1, Kirb1c, Kirb1b

Markers, PMID 30283141 (2):
Mki67 Stmn1

Markers, PMID 30413361 (9):
B4galt1, Tm2d2, Fxyd5, Cxcr4, Ifngr1, S1pr1, Pear1, Clsn3, Emb

Markers, PMID 30561324 (1):
- Klrb1c (killer cell lectin-like receptor subfamily B member 1C)

Markers, PMID 30564855 (9):
- Klrk1 (killer cell lectin-like receptor subfamily K, member 1)
- Itga2 (integrin alpha 2)
- Klrc1 (killer cell lectin-like receptor subfamily C, member 1)
- Klrd1 (killer cell lectin-like receptor, subfamily D, member 1)
- Gzma (granzyme A)
- Prf1 (perforin 1 (pore forming protein))
- Gzmb (granzyme B)
- Klrb1c (killer cell lectin-like receptor subfamily B member 1C)
- Ncr1 (natural cytotoxicity triggering receptor 1)

Markers, PMID 31574155 (1):
GNLY

Markers, PMID 32286228 (1):
Klre1

Markers, PMID 32406817 (4):
- Klrb1a (killer cell lectin-like receptor subfamily B member 1A)
- Ncr1 (natural cytotoxicity triggering receptor 1)
- Klrb1c (killer cell lectin-like receptor subfamily B member 1C)
- Klrb1b (killer cell lectin-like receptor subfamily B member 1B)

Markers, PMID 32668198 (1):
- Ncr1 (natural cytotoxicity triggering receptor 1)

Cell type: Natural killer (NK) cells, Blood
Subtypes: Immature Natural killer (NK) cells; Pre-natural killer (NK) cell
Papers: dropEst:pipeline for accurate estimation of molecular counts in droplet-based single-cell RNA-seq experiments | Single-cell transcriptomics of 20 Mouse organs creates a Tabula Muris | High-Dimensional Single-Cell Analysis Identifies Organ-Specific Signatures and Conserved NK Cell Subsets in Humans and Mouse | Murine HSCs contribute actively to native hematopoiesis but with reduced differentiation capacity upon aging | The genomic organization and expression pattern of the low-affinity Fc gamma receptors (FcgammaR) in the G_ttingen minipig
